Organism: Homo sapiens
Source: Probes & Drugs

Targets (5):
- PRMT6 (protein arginine methyltransferase 6): inhibitor; biochemical pActivity 8.66; cellular pActivity 7.25
- CARM1 (coactivator associated arginine methyltransferase 1): inhibitor; biochemical pActivity 7.64
- PRMT1 (protein arginine methyltransferase 1): inhibitor; biochemical pActivity 7.96; cellular pActivity 7.65
- PRMT3 (protein arginine methyltransferase 3): inhibitor; biochemical pActivity 7.26; cellular pActivity 6.0
- PRMT8 (protein arginine methyltransferase 8): inhibitor; biochemical pActivity 8.89

Compound: MS023
